Disease: retinopathy of prematurity
Species: Saccharomyces cerevisiae S288C
Database: Alliance of Genome Resources disease annotations
Description: A bilateral retinopathy occurring in premature infants treated with excessively high concentrations of oxygen, characterized by vascular dilatation, proliferation, and tortuosity, edema, and retinal detachment, with ultimate conversion of the retina into a fibrous mass that can be seen as a dense retrolental membrane. Usually growth of the eye is arrested and may result in microophthalmia, and blindness may occur. (Dorland, 27th ed)
Identifier: DOID:13025
Synonyms: premature retinopathy; Prematurity Retinopathies; Prematurity Retinopathy; Retrolental Fibroplasia; Retrolental Fibroplasias
Parent terms: is a retinal disease; is a Premature Infant Diseases
Evidence codes: IEA electronic annotation

Associated genes (1):
- SOD1 (superoxide dismutase SOD1): implicated via orthology, IEA based on SOD1 (Hsa)
